Term: nemaline myopathy 3
Species: Homo sapiens
Database: DISEASES (Jensen lab), knowledge channel; confidence from 1 to 5
Description: A nemaline myopathy that has material basis in homozygous, compound heterozygous, or heterozygous mutation in the ACTA1 gene on chromosome 1q42.
Identifier: DOID:0110927
Synonyms: autosomal dominant typical congenital myopathy 2A; congenital myopathy 2A; NEM3; NEM3 MYOPATHY, ACTIN, CONGENITAL, WITH EXCESS OF THIN MYOFILAMENTS,; nemaline myopathy 3, autosomal dominant or recessive; nemaline myopathy caused by mutation in the alpha-actin gene
Parent terms: is a autosomal recessive disease; is a nemaline myopathy

Genes annotated directly (1):
- ACTA1 (actin alpha 1, skeletal muscle): confidence 5, MedlinePlus
